X-linked erythropoietic protoporphyria ORPHA:443197
Homo sapiens, Enrichr library Orphanet Augmented 2021

Set type: genes associated with a disease
Resource: http://www.orphadata.org/

Genes (101):
- AC079325
- ACRBP (acrosin binding protein)
- ADGRE3 (adhesion G protein-coupled receptor E3)
- ADGRG3 (adhesion G protein-coupled receptor G3)
- AHSP (alpha hemoglobin stabilizing protein)
- ALAS2 (5'-aminolevulinate synthase 2)
- APOBEC3A (apolipoprotein B mRNA editing enzyme catalytic subunit 3A)
- AQP10 (aquaporin 10)
- C11orf21 (chromosome 11 open reading frame 21)
- C3orf86P (chromosome 3 open reading frame 86, pseudogene)
- CA1 (carbonic anhydrase 1)
- CAMP (cathelicidin antimicrobial peptide)
- CEACAM3 (CEA cell adhesion molecule 3)
- CEACAM4 (CEA cell adhesion molecule 4)
- CFP (complement factor properdin)
- CLC (Charcot-Leyden crystal galectin)
- CLEC12A (C-type lectin domain family 12 member A)
- CLEC1B (C-type lectin domain family 1 member B)
- CLEC4D (C-type lectin domain family 4 member D)
- CMTM2 (CKLF like MARVEL transmembrane domain containing 2)
- CR1 (complement C3b/C4b receptor 1 (Knops blood group))
- CR1L (complement C3b/C4b receptor 1 like)
- CSF3R (colony stimulating factor 3 receptor)
- CXCR1 (C-X-C motif chemokine receptor 1)
- CXCR2 (C-X-C motif chemokine receptor 2)
- CXCR2P1 (C-X-C motif chemokine receptor 2 pseudogene 1)
- DEFA1 (defensin alpha 1)
- DEFA1B (defensin alpha 1B)
- DEFA3 (defensin alpha 3)
- DEFA4 (defensin alpha 4)
- DPEP2 (dipeptidase 2)
- EPB42 (erythrocyte membrane protein band 4.2)
- FBXO7 (F-box protein 7)
- FCGR3B (Fc gamma receptor IIIb)
- FCN1 (ficolin 1)
- FFAR2 (free fatty acid receptor 2)
- FPR1 (formyl peptide receptor 1)
- FPR2 (formyl peptide receptor 2)
- GATA1 (GATA binding protein 1)
- GFI1B (growth factor independent 1B transcriptional repressor)
- GP9 (glycoprotein IX platelet)
- GRAP2 (GRB2 related adaptor protein 2)
- GYPA (glycophorin A (MNS blood group))
- GYPB (glycophorin B (MNS blood group))
- HBA1 (hemoglobin subunit alpha 1)
- HBA2 (hemoglobin subunit alpha 2)
- HBB (hemoglobin subunit beta)
- HBD (hemoglobin subunit delta)
- HBG1 (hemoglobin subunit gamma 1)
- HBG2 (hemoglobin subunit gamma 2)
- HBM (hemoglobin subunit mu)
- HBQ1 (hemoglobin subunit theta 1)
- HCG27 (HLA complex group 27)
- HEMGN (hemogen)
- IFIT1B (interferon induced protein with tetratricopeptide repeats 1B)
- IL18RAP (interleukin 18 receptor accessory protein)
- ITGA2B (integrin subunit alpha 2b)
- KEL (Kell metallo-endopeptidase (Kell blood group))
- KLF1 (KLF transcription factor 1)
- KLRF1 (killer cell lectin like receptor F1)
- LGALS12 (galectin 12)
- LILRA1 (leukocyte immunoglobulin like receptor A1)
- LILRA2 (leukocyte immunoglobulin like receptor A2)
- LILRA5 (leukocyte immunoglobulin like receptor A5)
- LRRC25 (leucine rich repeat containing 25)
- LY6G6F (lymphocyte antigen 6 family member G6F)
- LYL1 (LYL1 basic helix-loop-helix family member)
- MARCHF8 (membrane associated ring-CH-type finger 8)
- MEFV (MEFV innate immunity regulator, pyrin)
- MNDA (myeloid cell nuclear differentiation antigen)
- MPIG6B (megakaryocyte and platelet inhibitory receptor G6b)
- MS4A3 (membrane spanning 4-domains A3)
- MYL4 (myosin light chain 4)
- NFE2 (nuclear factor, erythroid 2)
- NLRP12 (NLR family pyrin domain containing 12)
- OR2W3 (olfactory receptor family 2 subfamily W member 3)
- P2RX1 (purinergic receptor P2X 1)
- P2RY13 (purinergic receptor P2Y13)
- PADI4 (peptidyl arginine deiminase 4)
- PF4 (platelet factor 4)
- PGLYRP1 (peptidoglycan recognition protein 1)
- PHOSPHO1 (phosphoethanolamine/phosphocholine phosphatase 1)
- PPBP (pro-platelet basic protein)
- PROK2 (prokineticin 2)
- RASGRP4 (RAS guanyl releasing protein 4)
- RGS18 (regulator of G protein signaling 18)
- RHAG (Rh associated glycoprotein)
- S100A12 (S100 calcium binding protein A12)
- SIGLEC5 (sialic acid binding Ig like lectin 5)
- SLC25A37 (solute carrier family 25 member 37)
- SLC4A1 (solute carrier family 4 member 1 (Diego blood group))
- SLFN14 (schlafen family member 14)
- SPTA1 (spectrin alpha, erythrocytic 1)
- TAL1 (TAL bHLH transcription factor 1, erythroid differentiation factor)
- TREML1 (triggering receptor expressed on myeloid cells like 1)
- TREML2 (triggering receptor expressed on myeloid cells like 2)
- TRIM10 (tripartite motif containing 10)
- TRIM58 (tripartite motif containing 58)
- TSPAN16 (tetraspanin 16)
- TSPAN32 (tetraspanin 32)
- TUBB1 (tubulin beta 1 class VI)
